# glycine binding

Organism: Canis lupus familiaris
Source: Gene Ontology annotations
Aspect: molecular function
Evidence codes: IEA electronic annotation; ISS sequence or structural similarity

Binding to glycine, aminoethanoic acid.

Genes annotated directly (2):
- GLRB (glycine receptor beta): contributes to, IEA | enables, IEA
- GRIN1 (glutamate ionotropic receptor NMDA type subunit 1): enables, ISS; IEA

Genes annotated directly: enables, IEA (7):
GLDC, GLRA1, GLRA2, GLRA3, GLRA4, GNMT, GRIN3A

Identifier: GO:0016594
Synonyms: aminoacetic acid binding; aminoethanoic acid binding; Gly binding
Parent terms: is a amino acid binding; is a carboxylic acid binding; is a cation binding
